Organism: Homo sapiens
Source: Harmonizome dataset HMDB Metabolites of Enzymes
Set type: metabolite
Association: protein-metabolite associations by manual literature curation
Measurement: association by literature curation

Genes (9):
MAOA, DDC, TYR, ADRA2B, MAOB, TAAR1, AOC2, ADRA2A, AOC3

Gene list: Tyramine
Link: http://www.hmdb.ca/metabolites/HMDB00306
